L-glutamic acid
Homo sapiens, DSigDB

Evidence: text mining of abstracts

Genes named with it (189):
- AATF: PMID 21739387, 24228074, 22570399, 21793014, 22901043, 20816720
- ABAT: PMID 19876714, 22944334, 23148892, 23853515, 24687758, 23064337
- ABCA1: PMID 22409452, 21844870, 21952000, 20303946, 22019477, 22860180
- ACHE: PMID 20919754, 23844333, 23965823, 20405281, 19783296, 21075126
- ACKR5: PMID 24250358, 23608329, 23592324, 23300960, 25017258, 22378888
- ACO1 (aconitase 1): PMID 21541982, 21881233, 20625514, 20373410, 23711018, 21984793
- ACP2: PMID 21569780, 20684667, 20713070, 20961679, 20093783, 22764741
- ADCY8: PMID 22860167, 20399823, 21933676, 21484091, 20718855, 21731559
- AGT: PMID 20122904, 21787808, 20065146, 24095671, 19939975, 23142269
- ALB: PMID 22306612, 20413055, 23011837, 21091548, 20824684, 22270591
- APP: PMID 22728878, 21959146, 25075530, 24000923, 18819729, 18819729
- APRT: PMID 22266942, 19795500, 21741987, 24844296, 24312232, 23738009
- AQP4: PMID 21784081, 20639914, 22057895, 22057895, 22473056, 22473056
- ARTN: PMID 23423560, 23444783, 24632004, 22217452, 24213624, 22594836
- ATP1B1 (ATPase Na+/K+ transporting subunit beta 1): PMID 23167435, 21865080, 24471916, 22309504, 22090459, 20819946
- ATP8A2: PMID 23722846, 22313331, 20237265, 21509197, 24303152, 24379804
- AURKB: PMID 20298216, 24835172, 21781055, 24593767, 19523478, 21685929
- BCL2: PMID 23313464, 20417625, 23521341, 22343009, 23216071, 20804583
- BDNF-AS: PMID 23766733, 21448920, 21698166, 21389231, 24512529, 23357336
- BORA: PMID 21238466, 20035782, 20613880, 23936991, 24525246, 23116946
- CA3: PMID 22180023, 22615687, 22532703, 23174309, 24928353, 19777383
- CACNA1S: PMID 22396424, 23616533, 21289170, 20696128, 20696128, 22969726
- CALCA: PMID 22414831, 21048881, 25009265, 23444783, 22095509, 20332817
- CASP3: PMID 20427014, 19719747, 21113491, 23486571, 21811848, 24587873
- CASP9: PMID 21512746, 19944120, 23300960, 21076025, 19759125, 23424205
- CCK: PMID 20555030, 21543639, 22072552, 20961740, 21382391, 21461732
- CDK5 (cyclin dependent kinase 5): PMID 25075530, 20727960, 20345761, 23420105, 23420105, 20826658
- CDT1: PMID 21645533, 21854820, 23924183, 23283699, 24129190, 19896502
- CEACAM1: PMID 20101424, 21736837, 24473357, 21615194, 24455828, 21456505
- CFB: PMID 24847209, 23414221, 24699330, 22821947, 22898569, 24782882
- CNR1: PMID 19452308, 21853502, 22416230, 22391102, 24739359, 22615976
- CSF2: PMID 20691657, 23879850, 20416339, 19538048, 22555610, 22357853
- CSF2RA: PMID 20478280, 22473775, 24008812, 24686191, 20297669, 19966053
- CSN2: PMID 21229466, 21470856, 20093786, 24607472, 23352599, 22710082
- CSPG4: PMID 23492777, 21352226, 21839171, 20562320, 20018210, 20675270
- CYCS: PMID 20457933, 23110300, 21706253, 21315685, 21620795, 22906710
- CYREN: PMID 23879850, 23553932, 24492919, 24291891, 22227885, 19761385
- CYSLTR2: PMID 21256155, 21163308, 20203048, 23321268, 22892549, 23129762
- DDR2: PMID 24228478, 21225851, 20623921, 22650979, 22226028, 23228428
- DECR1: PMID 20875422, 23725060, 20036704, 25091334, 20217496, 21749647
- DLD: PMID 21767386, 24725635, 24352662, 21503117, 20133651, 21757996
- EDN1: PMID 20447449, 20447449, 22699119, 22699119, 21159956, 19998491
- EPHB2: PMID 21466804, 20554958, 21364901, 21364901, 24204346, 22351066
- ESR1: PMID 21123560, 22878846, 21454576, 19818384, 24447465, 22142530
- F9: PMID 23228473, 23563567, 21077835, 21577302, 21577302, 22229736
- GAD1: PMID 24616376, 22842523, 20693450, 23565079, 20009027, 22094010
- GAD2: PMID 23279161, 22108820, 22108820, 20566001, 23149445, 23149445
- GCG: PMID 24427154, 21836527, 21371522, 22095509, 23138973, 22528452
- GCH1: PMID 21666135, 21344406, 21368060, 21453288, 21822476, 20206166
- GFAP: PMID 20079338, 21092559, 23896572, 21962915, 23923068, 20484951
- GGH (gamma-glutamyl hydrolase): PMID 23955100, 20138205, 23043218, 21459761, 23247603, 23575433
- GJA1: PMID 21345349, 22275219, 24909274, 24909274, 24634254, 24634254
- GLUD1: PMID 20423608, 21397652, 21397652, 23879525, 22459323, 21419817
- GPX1: PMID 24319971, 22360666, 20865324, 22244886, 23229024, 21082285
- GRIA1: PMID 20400711, 22813997, 23644586, 22655064, 23598433, 21693126
- GRIA4: PMID 21966506, 20460117, 20107073, 20837486, 22469055, 22291662
- GRID1: PMID 21446915, 24593767, 21397652, 23595828, 22924626, 24352816
- GRIK1: PMID 22730074, 20463214, 22807686, 24796255, 20081851, 20660426
- GRIK5: PMID 20863077, 20370803, 20370803, 23141068, 24295282, 20856958
- GRIN2A: PMID 20070378, 22851457, 23607752, 22276158, 19934647, 20732897
- GRIN2B: PMID 23373221, 21704131, 21613477, 20554846, 20620872, 20537986
- GRIN2C: PMID 22848654, 20336776, 22269804, 20981015, 21396956, 22195173
- GRIN2D (glutamate ionotropic receptor NMDA type subunit 2D): PMID 22641781, 23578394, 20153313, 23625947, 22269804, 21522138
- GRIN3A: PMID 21297630, 23973313, 20097255, 20576613, 22437343, 20084518
- GRM1: PMID 22860168, 25016660, 22579657, 23280324, 24603153, 21316965
- GRM2: PMID 22199165, 22199165, 21545106, 22206833, 21470207, 23432124
- GRM3: PMID 24680030, 24680030, 21886583, 21886583, 23455609, 21423487
- GRM4: PMID 20657581, 22030026, 22634360, 22664304, 22223752, 24866785
- GRM5: PMID 21983299, 22005674, 22005674, 20371237, 21288506, 19832691
- GRM6: PMID 23455609, 20544736, 20544736, 23603202, 19966281, 19966281
- GRM7: PMID 23262401, 21258069, 21258069, 21392179, 22223752, 22479593
- GRM8 (glutamate metabotropic receptor 8): PMID 20096339, 23542080, 21451497, 21903594, 24985920, 23164615
- HBB: PMID 21337627, 21967556, 23084134, 21517749, 20834187, 21176783
- HEBP1: PMID 24145448, 24145448, 20851746, 22853439, 23583300, 21071446
- HERC2: PMID 19717487, 24811839, 21615786, 22870326, 22306184, 22306184
- HMOX1: PMID 20851746, 23691207, 22578244, 22742657, 23068093, 23068093
- HOMER1: PMID 23999870, 20333726, 24742464, 23606502, 23447597, 23447597
- HPCA: PMID 24828638, 20585514, 23613530, 23608043, 24453334, 24453334
- HPD: PMID 21071408, 21961583, 23023294, 21829466, 22312257, 24722375
- HSD17B6: PMID 24090755, 19959836, 23864658, 23898905, 21061907, 23562943
- HTR2A: PMID 23702970, 23557849, 24211653, 23545111, 24966814, 22842073
- HTR4: PMID 22462474, 22119732, 24582985, 20480149, 21538661, 23629688
- HTT: PMID 22649062, 21153060, 24598832, 24374792, 20943326, 23756199
- IDE: PMID 24820626, 23071871, 23685950, 22217452, 20219996, 22415064
- IGFBP1: PMID 20406098, 23097400, 24195677, 23444783, 23444783, 20332817
- IKBKG: PMID 24265684, 22362148, 22117694, 24795622, 23029613, 23773062
- IL10 (interleukin 10): PMID 21081156, 21081156, 21237148, 21237148, 21220455, 22520513
- IL1B: PMID 19958757, 22710775, 20352441, 20352441, 20351014, 20560877
- IL6: PMID 20970492, 22286833, 20152807, 20890215, 22567176, 25093033
- INS: PMID 21418094, 21280120, 21196308, 20423608, 21974935, 21949373
- INSR: PMID 20824731, 21626103, 19913855, 20005924, 24553007, 23546527
- IRF6: PMID 22882266, 22933070, 22474366, 22007738, 21541289, 22300475
- ISYNA1: PMID 21557950, 21281558, 22436083, 20302888, 24467609, 20884369
- JUP: PMID 23525248, 21826397, 22407692, 20695426, 23322022, 23830463
- KAR: PMID 22413061, 20463214, 21129167, 23416300, 23141068, 20660426
- KCNJ3: PMID 24018673, 21215612, 21196308, 24755074, 23689113, 22229088
- KISS1 (KiSS-1 metastasis suppressor): PMID 20211970, 20456601, 22177387, 20471241, 21791557, 21325509
- KRIT1: PMID 21258069, 22123984, 20424167, 20355097, 21482808, 24495073
- KRT10: PMID 23894621, 23274893, 24652293, 24550387, 23478133, 21544851
- LDHA: PMID 20170642, 24866234, 21767386, 22359473, 22954809, 22954398
- LEP: PMID 23064363, 22914750, 23535030, 24199156, 22058035, 24028442
- LIF: PMID 23335091, 23219959, 23219959, 22641815, 23192673, 23553633
- LLGL1: PMID 21630272, 22641815, 22233891, 24040266, 23414593, 23560106
- LNPEP: PMID 23161705, 19944080, 23219578, 24338965, 23350281, 23973834
- MAOB (monoamine oxidase B): PMID 19902350, 20707760, 20707760, 21805494, 22723698, 22723698
- MAPK3: PMID 23616533, 20127813, 20127813, 19410444, 22886995, 23106494
- MMP9 (matrix metallopeptidase 9): PMID 23077039, 23077039, 24223804, 22694054, 22694054, 23897576
- MPO: PMID 21872605, 23974156, 21192675, 22619108, 21740324, 23564315
- MTG1: PMID 23384570, 22453136, 24211265, 22038055, 22527959, 21443596
- MTOR: PMID 21292242, 22492229, 23611177, 23568219, 20724638, 23996237
- MTR: PMID 21446020, 24431465, 22983244, 21740406, 20657581, 22304707
- NDOR1: PMID 22366010, 21235717, 22675426, 22227057, 22937865, 22711533
- NDUFA5: PMID 22555876, 25057337, 24352662, 24800656, 21843680, 19959836
- NES: PMID 21304812, 23118195, 23026192, 20153393, 22185478, 20814740
- NFKB2: PMID 20849956, 21291473, 20623531, 23524143, 20201932, 21334376
- NGF: PMID 23485802, 21550171, 22936245, 22306746, 22235396, 20064691
- NONO: PMID 22813971, 22396452, 20965220, 24767990, 24767990, 21310203
- NPHS1: PMID 22394266, 21750203, 20823674, 23229496, 22632970, 23018105
- NPY: PMID 24709141, 22285263, 22164236, 23825421, 21822476, 20179883
- NR3C1: PMID 21466804, 21030216, 20720126, 23796956, 24535456, 21736888
- OPTN: PMID 23333917, 20726553, 23536824, 24512177, 21342560, 20110365
- P2RY2: PMID 22417724, 22984835, 20958799, 20639779, 22187118, 21720134
- PANX1: PMID 22311122, 22311122, 22864302, 24999316, 21949881, 24932759
- PC: PMID 22243621, 23966981, 24117599, 22697356, 23756199, 23690048
- PITX2: PMID 20138994, 24268627, 25018705, 25018705, 24750778, 22192257
- PLAT: PMID 22496564, 22302606, 24467911, 21521165, 21818326, 24742684
- PLXNA3: PMID 24731251, 22286787, 22983619, 23877631, 22038535, 20576166
- POLD4: PMID 22993426, 22114262, 21720134, 20345761, 24189520, 24012889
- POMC: PMID 20392966, 20952663, 23064363, 20071535, 22593735, 21143656
- PPT1: PMID 21942187, 21822476, 20016246, 21048881, 22632469, 20206166
- PRDX2 (peroxiredoxin 2): PMID 22239117, 22542184, 20956569, 20077484, 20804583, 23523635
- PRRT2: PMID 22306004, 24717352, 21713668, 22234382, 24494713, 23697999
- PTK2B: PMID 22505016, 20529287, 24962437, 20978239, 21671255, 23085756
- PVALB: PMID 22363794, 21238466, 20375246, 22306612, 23377269, 22020694
- PYCR1: PMID 24431521, 23062072, 21757996, 24699642, 21311034, 23564202
- REG3A: PMID 24200557, 21656844, 20920308, 21395009, 21543639, 22958401
- REXO1L1P: PMID 24491677, 20035383, 22755136, 21077666, 23867830, 22346139
- RHO: PMID 21092559, 22187310, 21448920, 19751785, 21288239, 20375278
- RHOD: PMID 22145649, 20298562, 23020561, 22303823, 21342560, 23685280
- RNASEH2A: PMID 21325781, 22019477, 21971350, 20345761, 19878434, 19878434
- ROS1: PMID 24602904, 20217290, 23130894, 24216104, 24383402, 21541982
- RYR1 (ryanodine receptor 1): PMID 20816925, 21118669, 23342970, 20832432, 24772564, 22357973
- S100A1: PMID 21602806, 21304812, 22144309, 21324003, 22895843, 21291473
- SCARNA5: PMID 22392507, 20412121, 23090985, 24794794, 23724064, 24860258
- SCD (stearoyl-CoA desaturase): PMID 21118669, 23475317, 24584634, 21465281, 21106823, 21572018
- SGSM3: PMID 20122904, 23574009, 20594154, 22808522, 22356885, 24745026
- SH2D3C (SH2 domain containing 3C): PMID 21887295, 22134882, 20632124, 20153393, 21544206, 22185478
- SHBG: PMID 21372742, 22117694, 20876609, 24984001, 22239582, 20108220
- SLC17A6: PMID 22241839, 20206683, 20223200, 20025917, 23100428, 22889767
- SLC17A7: PMID 20025917, 21810784, 21814870, 22573606, 22427909, 24639017
- SLC17A8: PMID 22374223, 22841313, 20147547, 21215254, 21177991, 22573606
- SLC1A1: PMID 24706093, 22474555, 22389252, 21873219, 20206683, 23271124
- SLC1A2: PMID 22998524, 21873219, 21462321, 21846950, 21781120, 23253111
- SLC1A3: PMID 22450870, 21873219, 24292058, 23259598, 21846950, 21876140
- SLC1A6: PMID 21572047, 21070388, 20505095, 21849820, 22302796, 23843513
- SLC1A7: PMID 21641307, 20660991, 23168675, 23049999, 19941938, 22594609
- SLC25A20: PMID 19665527, 22069455, 22852823, 23365251, 22750160, 24185424
- SLC32A1 (solute carrier family 32 member 1): PMID 22842523, 21190592, 23690564, 20418960, 20519538, 22275517
- SLC43A2 (solute carrier family 43 member 2): PMID 22285151, 24369062, 22220511, 24745982, 20388511, 21697367
- SLC6A1: PMID 21277953, 20542084, 22314319, 21503156, 20392300, 23288838
- SLC6A3 (solute carrier family 6 member 3): PMID 22572941, 18801833, 21975449, 21550353, 21934537, 21690381
- SLC7A1: PMID 24378530, 20217290, 22984242, 24657922, 21287399, 23732081
- SLC7A5: PMID 24366150, 23804198, 19931609, 20053169, 21369940, 20373878
- SNAP25: PMID 20002519, 20171265, 20447449, 23262120, 20084413, 20219996
- SOD1: PMID 20463400, 19715760, 20577022, 22056222, 21989221, 23117941
- SPARC: PMID 22427928, 20730561, 20730561, 20336776, 23968934, 24025330
- SST: PMID 21389723, 20799661, 21942187, 23685280, 21916253, 22827219
- SSTR4: PMID 20682305, 21839171, 20936525, 20731711, 21699733, 22226021
- SYP: PMID 24796407, 22842523, 23896572, 21295146, 19944080, 23988842
- TACR2: PMID 22700183, 20580441, 24573277, 24805978, 23470280, 24044607
- TAOK1: PMID 21046675, 21697367, 24855648, 23762333, 21999414, 24224901
- TAS2R62P: PMID 24352662, 21281652, 21677376, 21677376, 24025330, 24025330
- TNF: PMID 20064572, 20439484, 20439484, 25053052, 20646045, 22749718
- TOR1A: PMID 20590813, 22472189, 22472189, 20298201, 24260480, 24260480
- TP53 (tumor protein p53): PMID 22982539, 24670206, 24312187, 22658673, 23988450, 23988450
- TPM3: PMID 24724693, 22867907, 20145248, 24692063, 23895555, 23347159
- TRAPPC9: PMID 21803333, 20383809, 21435846, 22918763, 21537428, 22419911
- TSC1: PMID 22492229, 20513425, 22009178, 24440081, 20045054, 22934847
- TSPAN1: PMID 19937551, 20492358, 20492358, 23486948, 22171058, 20930369
- TSPAN33: PMID 23538265, 22632146, 23228428, 22343020, 23142152, 21291473
- TUBE1: PMID 21197436, 21092559, 20466131, 20530212, 20519502, 23777780
- TUBGCP2: PMID 22304715, 20434427, 24731280, 22304712, 22304711, 22304706
- TXN: PMID 23974706, 22082834, 21168128, 23709667, 20673832, 24633704
- UGCG (UDP-glucose ceramide glucosyltransferase): PMID 21530555, 23132267, 23132267, 22113087, 22750492, 23200065
- VEGFA: PMID 20335103, 23365372, 21293297, 23422691, 21198982, 23280843
- VIM: PMID 21092559, 20484951, 23026192, 20814740, 21909402, 21805494
- VIP: PMID 21871462, 20211970, 20582488, 21730107, 20237240, 20096673
- VTRNA1-1: PMID 20223201, 22262885, 20932254, 22936245, 20980604, 24598529
- WDTC1: PMID 20674762, 20544237, 22915206, 21419817, 20847295, 20399795
